Gene set: Wiskott-Aldrich syndrome ORPHA:906
Species: Homo sapiens
Database: Enrichr library Orphanet Augmented 2021
Set type: genes associated with a disease
Resource: http://www.orphadata.org/

Genes (102):
- ACAP1 (ArfGAP with coiled-coil, ankyrin repeat and PH domains 1)
- AIF1 (allograft inflammatory factor 1)
- AKNA (AT-hook transcription factor)
- ALOX5AP (arachidonate 5-lipoxygenase activating protein)
- AOAH (acyloxyacyl hydrolase)
- APBB1IP (amyloid beta precursor protein binding family B member 1 interacting protein)
- APOBR (apolipoprotein B receptor)
- ARHGAP25 (Rho GTPase activating protein 25)
- ARHGAP30 (Rho GTPase activating protein 30)
- ARHGAP9 (Rho GTPase activating protein 9)
- BIN2 (bridging integrator 2)
- C11orf21 (chromosome 11 open reading frame 21)
- C1orf162 (chromosome 1 open reading frame 162)
- CD244 (CD244 molecule)
- CD300A (CD300a molecule)
- CD37 (CD37 molecule)
- CD48 (CD48 molecule)
- CD52 (CD52 molecule)
- CD53 (CD53 molecule)
- CD84 (CD84 molecule)
- CEACAM21 (CEA cell adhesion molecule 21)
- CORO1A (coronin 1A)
- CSF2RB (colony stimulating factor 2 receptor subunit beta)
- CXorf65 (chromosome X open reading frame 65)
- CYTH4 (cytohesin 4)
- CYTIP (cytohesin 1 interacting protein)
- DOCK2 (dedicator of cytokinesis 2)
- DOCK8 (dedicator of cytokinesis 8)
- DOK2 (docking protein 2)
- DPEP2 (dipeptidase 2)
- EVI2A (ecotropic viral integration site 2A)
- EVI2B (ecotropic viral integration site 2B)
- FERMT3 (FERM domain containing kindlin 3)
- FGR (FGR proto-oncogene, Src family tyrosine kinase)
- FLI1 (Fli-1 proto-oncogene, ETS transcription factor)
- FMNL1 (formin like 1)
- GAB3 (GRB2 associated binding protein 3)
- GMFG (glia maturation factor gamma)
- GPR132 (G protein-coupled receptor 132)
- GPR65 (G protein-coupled receptor 65)
- GPSM3 (G protein signaling modulator 3)
- HCLS1 (hematopoietic cell-specific Lyn substrate 1)
- HCST (hematopoietic cell signal transducer)
- HVCN1 (hydrogen voltage gated channel 1)
- IKZF1 (IKAROS family zinc finger 1)
- IL10RA (interleukin 10 receptor subunit alpha)
- IL12RB1 (interleukin 12 receptor subunit beta 1)
- IL16 (interleukin 16)
- IL2RG (interleukin 2 receptor subunit gamma)
- IRAG2 (inositol 1,4,5-triphosphate receptor associated 2)
- ITGAL (integrin subunit alpha L)
- ITGB2 (integrin subunit beta 2)
- JAML (junction adhesion molecule like)
- LAIR1 (leukocyte associated immunoglobulin like receptor 1)
- LAPTM5 (lysosomal protein transmembrane 5)
- LCP2 (lymphocyte cytosolic protein 2)
- LILRB2 (leukocyte immunoglobulin like receptor B2)
- LSP1 (lymphocyte specific protein 1)
- LST1 (leukocyte specific transcript 1)
- LY86 (lymphocyte antigen 86)
- MYO1F (myosin IF)
- MYO1G (myosin IG)
- NCF1 (neutrophil cytosolic factor 1)
- NCF1B (neutrophil cytosolic factor 1B (pseudogene))
- NCF1C (neutrophil cytosolic factor 1C (pseudogene))
- NCF4 (neutrophil cytosolic factor 4)
- NCKAP1L (NCK associated protein 1 like)
- NKG7 (natural killer cell granule protein 7)
- NRROS (negative regulator of reactive oxygen species)
- P2RY10 (P2Y receptor family member 10)
- P2RY8 (P2Y receptor family member 8)
- PARVG (parvin gamma)
- PIK3CG (phosphatidylinositol-4,5-bisphosphate 3-kinase catalytic subunit gamma)
- PIK3R5 (phosphoinositide-3-kinase regulatory subunit 5)
- PIK3R6 (phosphoinositide-3-kinase regulatory subunit 6)
- PLCB2 (phospholipase C beta 2)
- PLEK (pleckstrin)
- PSTPIP1 (proline-serine-threonine phosphatase interacting protein 1)
- PTPN7 (protein tyrosine phosphatase non-receptor type 7)
- PTPRC (protein tyrosine phosphatase receptor type C)
- RASAL3 (RAS protein activator like 3)
- RCSD1 (RCSD domain containing 1)
- S1PR4 (sphingosine-1-phosphate receptor 4)
- SAMSN1 (SAM domain, SH3 domain and nuclear localization signals 1)
- SASH3 (SAM and SH3 domain containing 3)
- SELL (selectin L)
- SELPLG (selectin P ligand)
- SLA (Src like adaptor)
- SLAMF1 (signaling lymphocytic activation molecule family member 1)
- SLAMF6 (SLAM family member 6)
- SNX20 (sorting nexin 20)
- SPI1 (Spi-1 proto-oncogene)
- TAGAP (T cell activation RhoGTPase activating protein)
- TASL (TLR adaptor interacting with endolysosomal SLC15A4)
- TBC1D10C (TBC1 domain family member 10C)
- TIPE2 (TNF alpha induced protein 8 like 2)
- TMC8 (transmembrane channel like 8)
- TNFRSF1B (TNF receptor superfamily member 1B)
- TRAF3IP3 (TRAF3 interacting protein 3)
- WAS (WASP actin nucleation promoting factor)
- WDFY4 (WDFY family member 4)
- WIPF1 (WAS/WASL interacting protein family member 1)
